Organism: Homo sapiens
Source: ChEA3 tissue library, circulatory
Content: genes co-expressed with the factor in samples of this tissue

Co-expressed genes (300):
ZNF44, PRDM5, CCDC144BP, SPEF2, ZNF37A, SHPRH, TEX9, CCDC122, FER, ZNF471, ZNF280D, ZNF439, CFAP69, CAPS2, ZSCAN30, ZDHHC17, KANSL1L, PPM1A, CCDC171, ZNF780B, PURA, EFHC1, POLR1HASP, CLN5, VNN3P,
ZNF37BP, PUS7L, DDHD1, ZNF480, POTEC, SHC4, ZNF233, BCLAF3, EFCAB6, LNPEP, RUFY3, USP33, USP45, STK33, TRAPPC3L, BMS1P1, RPAP2, MKLN1, SNX13, STK3, KIAA0825, INTU, UTS2B, NOPCHAP1, ZNF470,
NCOA2, CCDC148, CCDC144A, FBXL4, WHAMMP2, FGF13, MAGI2, ZNF605, NXNL2, ERVW-1, BLOC1S6, RP11-504P24.3, ZNF638, CYB5R4, TMEM45A, TPH2, CYP46A1, ZBTB37, RBMS3, TIGD1, ZNF529, CCDC30, AC024560.3, RABGAP1L, ZNF154,
MYO9A, ZNF615, LASP1NB, FBXO25, CCDC91, UBN2, ZNF736, ZNF549, KIAA2012, TBL1XR1, MLH3, POU5F2, VPS13B, SYNPO2, KLF8, ZNF91, PGBD2, ZNF780A, POLK, AKR1B15, TBC1D32, ASB4, PPIP5K2, ZNF264, CHD9,
KCNT2, EFCAB13, DZIP3, CDKL5, CHP2, SPATA6, PPP1R12A, MBD5, MTRFR, CCDC125, GOLGA2P11, PTAR1, NEDD4, TUBE1, DYRK2, FAM228B, ZNF670-ZNF695, FRK, JAK2, DELEC1, MON2, KMT2C, ZNF546, ATP9B, PLEKHA5,
MYSM1, ZNF224, TDRD3, LINC02898, ATP10B, EPPIN, HELB, ZMYM6, MIPOL1, NF1, TAC4, DPY19L2P2, RCOR3, CLK4, UNC80, ZNF621, ZNF655, GPATCH2L, TMC2, KCNV1, RP11-124L9.2, ARHGEF9, SSBP2, KIAA1328, GOLGA2P5,
LECT2, CPLANE1, TEX35, CECR7, CCDC169, RGSL1, CEP350, ANKLE1, ICA1L, RP11-749H20.3, NBEAL1, SYNE1, NUDT16L2P, HECTD2, AP002962.1, TTC34, ORC4, FCRL5, ODF2L, N4BP2L2, IGFL4, ZBTB41, SMAD2, KPNA5, ZNF788P,
ABO, ZNF548, RP11-1023L17.1, GADL1, SPTLC3, BLTP1, BRWD1, C4BPB, GABPB2, EBF1, GPR155, ALPK1, ZDHHC15, WDPCP, HTN1, ANKRD20A19P, ZNF160, FAM47E, CARINH, GALR1, FBXL3, ZNF283, SCART1, GRIA1, SPATA6L,
ZNF347, REV3L, KYNU, HLA-L, INPP4B, AP3B2, DYNAP, AL023806.1, LYST, PTGR2, CLOCK, MINDY2, GK5, ARID2, B3GAT1, RP11-274B21.1, EYS, ALMS1, LHFPL5, PHC3, OLA1P3, PPP2R2B, ACSM2A, ZBTB44, SOX5,
USF3, ZNF445, NFX1, FBXO15, BMS1P2, TPTEP1, TBC1D8B, ZNF141, TAOK1, SZT2, BAZ2B, ZFP14, RNASEL, TRPM7, PGM5, NOTCH2NLA, GOLGA8N, ZC3H6, MLYCD, ATAD2B, RDH16, SRD5A1, CC2D2B, SLC35A3, S100PBP,
MTO1, SLC25A36, RNPC3, CTD-2554C21.2, DMTF1, ASH1L, OR11A1, WHAMMP3, FAM241A, PCDHA4, AGO3, DENND1B, TMEM182, ZNF782, NUFIP2, ZNF562, CCDC66, ADH4, ZNF808, RP11-646I6.3, CCDC7, ZEB2, SERPINA10, HIPK3, CNTLN,
PEAK1, SHISA9, CLHC1, ZNF225, CYP4V2, ABCC9, SH3YL1, TMEM212, ATXN7, ASAH1, DMXL1, FAM13B, ATP6AP1L, RBAK, BEND6, DNAH6, RP11-33B1.1, ZNF506, CYP4F11, ZNF440, B4GALNT2, ANKRD36BP2, RP11-9J18.1, TRIM4, ZC3H11D

Transcription factor: ZNF441 (zinc finger protein 441)
